Organism: Homo sapiens
Source: CellMarker 2.0
Tissue: Left lobe
Condition: Hepatocellular Cancer

Marker genes (1):
- AFP (alpha fetoprotein): experiment (PMID 32205176)

Cell type: Oval cell, Left lobe, Hepatocellular Cancer
Cell Ontology: CL:0002196
Papers: Multi-omics Analysis of Primary Cell Culture Models Reveals Genetic and Epigenetic Basis of Intratumoral Phenotypic Diversity. Genomics, proteomics & bioinformatics 2020 (PMID 32205176)
